# Arteriosclerotic cardiovascular disease, NOS

Organism: Homo sapiens
Source: DisGeNET, all sources
Class: Disease or Syndrome

Score 0.1 to 0.3 (2):
- LPA (lipoprotein(a))
- PCSK9 (proprotein convertase subtilisin/kexin type 9)

Score below 0.1, mostly text-mined (56):
CRP, ACACA, BMS1, APOB, LDLR, APOA1, IL1B, CA2, SLC25A20, DBP, IL6, MPO, CHDH, ACLY, ALB, APOC3, APOE, BGLAP, BTF3P11, CASP1, CD36, CETP, EDN1, ENG, GCG,
GLP1R, HMGCR, IL1A, KDR, LCAT, LIPA, SMAD2, TNFRSF11B, SERPINE1, PCYT1A, REG1A, RFC1, SORT1, CCL22, SFRP5, SHBG, SLC5A2, SPP1, SCGB1A1, ADIPOQ, NR1H3, LDLRAP1, ANGPTL3, MYLIP, SPIRE1,
EHMT1, ESAM, TMEM54, CACUL1, ZGLP1, CERNA3

UMLS: C3665365
